Organism: Homo sapiens
Source: Harmonizome dataset HMDB Metabolites of Enzymes
Set type: metabolite
Association: protein-metabolite associations by manual literature curation
Measurement: association by literature curation

Genes (34):
- APOA1 (apolipoprotein A1)
- APOA4 (apolipoprotein A4)
- APOA5 (apolipoprotein A5)
- APOB (apolipoprotein B)
- APOC3 (apolipoprotein C3)
- APOE (apolipoprotein E)
- CD36 (CD36 molecule (CD36 blood group))
- CEL (carboxyl ester lipase)
- CES1 (carboxylesterase 1)
- CETP (cholesteryl ester transfer protein)
- CPT1A (carnitine palmitoyltransferase 1A)
- CPT1B (carnitine palmitoyltransferase 1B)
- CPT2 (carnitine palmitoyltransferase 2)
- DGAT1 (diacylglycerol O-acyltransferase 1)
- DGAT2 (diacylglycerol O-acyltransferase 2)
- LIPA (lipase A, lysosomal acid type)
- LIPC (lipase C, hepatic type)
- LIPE (lipase E, hormone sensitive type)
- LIPF (lipase F, gastric type)
- LIPG (lipase G, endothelial type)
- LPL (lipoprotein lipase)
- MGLL (monoglyceride lipase)
- MOGAT1 (monoacylglycerol O-acyltransferase 1)
- MOGAT2 (monoacylglycerol O-acyltransferase 2)
- MOGAT3 (monoacylglycerol O-acyltransferase 3)
- MTTP (microsomal triglyceride transfer protein)
- P4HB (prolyl 4-hydroxylase subunit beta)
- PLB1 (phospholipase B1)
- PNLIP (pancreatic lipase)
- PNLIPRP1 (pancreatic lipase related protein 1)
- PNLIPRP2 (pancreatic lipase related protein 2 (gene/pseudogene))
- PNPLA3 (patatin like domain 3, 1-acylglycerol-3-phosphate O-acyltransferase)
- PNPLA4 (patatin like domain 4, phospholipase and triacylglycerol lipase)
- SLC27A1 (solute carrier family 27 member 1)

Gene set: TG(20:3(5Z,8Z,11Z)/20:3n6/22:4(7Z,10Z,13Z,16Z))
Link: http://www.hmdb.ca/metabolites/HMDB51202
